GO term: response to glucagon
Species: Rattus norvegicus
Database: Gene Ontology annotations
Description: Any process that results in a change in state or activity of a cell or an organism (in terms of movement, secretion, enzyme production, gene expression, etc.) as a result of a glucagon stimulus.
Identifier: GO:0033762
Synonyms: response to glucagon stimulus
Parent terms: is a response to peptide hormone
Child terms with annotated genes: cellular response to glucagon stimulus (17)
Aspect: biological process
Evidence codes: IDA direct assay; IEA electronic annotation; IEP expression pattern; ISO sequence orthology; ISS sequence or structural similarity

Genes annotated directly (18):
- Aqp2 (aquaporin 2): involved in, IEP PMID:18829741
- Abcc2 (ATP binding cassette subfamily C member 2): involved in, IEP PMID:28842383
- Cps1 (carbamoyl-phosphate synthase 1): involved in, IEP PMID:3754512
- Cyc1 (cytochrome c-1): involved in, IDA PMID:210759
- Stk11 (serine/threonine kinase 11): involved in, IEP PMID:15494402
- Ldlr (low density lipoprotein receptor): involved in, IEP PMID:19008317
- Cdo1 (cysteine dioxygenase type 1): involved in, IDA PMID:212416
- Cry1 (cryptochrome circadian regulator 1): involved in, ISS; ISO
- Abcb1a (ATP binding cassette subfamily B member 1A): involved in, IEP PMID:28842383
- Qdpr (quinoid dihydropteridine reductase): involved in, IEP PMID:4155291
- Hmgcs2 (3-hydroxy-3-methylglutaryl-CoA synthase 2): involved in, IEP PMID:1967579
- Rps6kb1 (ribosomal protein S6 kinase B1): involved in, IEP PMID:15494402
- Ccna2 (cyclin A2): involved in, IEP PMID:10405333
- Creb1 (cAMP responsive element binding protein 1): involved in, ISS; IEA; ISO
- Hmga1 (high mobility group AT-hook 1): acts upstream of or within, ISO
- mt-Cytb (cytochrome b, mitochondrial): involved in, IDA PMID:6322776
- Srebf1 (sterol regulatory element binding transcription factor 1): involved in, IEP PMID:10207099
- Pfkfb1 (6-phosphofructo-2-kinase/fructose-2,6-biphosphatase 1): involved in, IEP PMID:7593243

Further genes annotated to more specific terms (16):
- Adcy8 (adenylate cyclase 8)
- Arg1 (arginase 1)
- Asl (argininosuccinate lyase)
- Ass1 (argininosuccinate synthase 1)
- Fgf21 (fibroblast growth factor 21)
- Gcg (glucagon)
- Gcgr (glucagon receptor)
- Gjb2 (gap junction protein, beta 2)
- Glp1r (glucagon-like peptide 1 receptor)
- Glp2r (glucagon-like peptide 2 receptor)
- Gnas (GNAS complex locus)
- Got1 (glutamic-oxaloacetic transaminase 1)
- Pck1 (phosphoenolpyruvate carboxykinase 1)
- Prkaca (protein kinase cAMP-activated catalytic subunit alpha)
- Prkar1a (protein kinase cAMP-dependent type I regulatory subunit alpha)
- Serpine1 (serpin family E member 1)
